D-ribose catabolic process (GO:0019303)
Homo sapiens, miEAA, GO Annotations indirect mature

microRNAs (23):
- hsa-let-7a-5p
- hsa-miR-1224-3p
- hsa-miR-1236-3p
- hsa-miR-1237-3p
- hsa-miR-1248
- hsa-miR-1250-3p
- hsa-miR-1281
- hsa-miR-153-5p
- hsa-miR-218-5p
- hsa-miR-3183
- hsa-miR-34a-5p
- hsa-miR-4279
- hsa-miR-4286
- hsa-miR-4433b-5p
- hsa-miR-4723-3p
- hsa-miR-5193
- hsa-miR-6515-3p
- hsa-miR-660-3p
- hsa-miR-6769b-3p
- hsa-miR-6868-3p
- hsa-miR-7111-3p
- hsa-miR-7977
- hsa-miR-877-3p
